Keratitis
Homo sapiens, Enrichr library PheWeb 2019

Set type: genes mapped to variants associated with a trait
Resource: http://pheweb.sph.umich.edu/

Genes (25):
- AL096677.1
- SNRNP48 (small nuclear ribonucleoprotein U11/U12 subunit 48)
- DCLK2 (doublecortin like kinase 2)
- CYFIP1 (cytoplasmic FMR1 interacting protein 1)
- MCTP2 (multiple C2 and transmembrane domain containing 2)
- APBB1IP (amyloid beta precursor protein binding family B member 1 interacting protein)
- ANKRD50 (ankyrin repeat domain 50)
- FHL2 (four and a half LIM domains 2)
- UNC93A (unc-93 homolog A)
- PDHA2 (pyruvate dehydrogenase E1 subunit alpha 2)
- RBMS3 (RNA binding motif single stranded interacting protein 3)
- PTPRM (protein tyrosine phosphatase receptor type M)
- ETS1 (ETS proto-oncogene 1, transcription factor)
- ZNF608 (zinc finger protein 608)
- VASH1 (vasohibin 1)
- CAMK2N1 (calcium/calmodulin dependent protein kinase II inhibitor 1)
- GPR141 (G protein-coupled receptor 141)
- TBCK (TBC1 domain containing kinase)
- SLITRK3 (SLIT and NTRK like family member 3)
- CDYL2 (chromodomain Y like 2)
- RNGTT (RNA guanylyltransferase and 5'-phosphatase)
- SPNS3 (SPNS lysolipid transporter 3, sphingosine-1-phosphate (putative))
- BMP6 (bone morphogenetic protein 6)
- MGAT5 (alpha-1,6-mannosylglycoprotein 6-beta-N-acetylglucosaminyltransferase)
- NUDT12 (nudix hydrolase 12)
